Organism: Caenorhabditis elegans
Source: Alliance of Genome Resources disease annotations
Evidence codes: IEA electronic annotation

Associated genes (2):
- nfm-1 (FERM domain-containing protein): implicated via orthology, IEA based on NF2 (Hsa), Nf2 (Mmu)
- snfc-5 (SWI/SNF Subunit INI1 DNA binding domain-containing protein): implicated via orthology, IEA based on SMARCB1 (Hsa)

Disease: vestibular schwannomatosis
A schwannomatosis characterized by bilateral vestibular schwannomas or a combination of unilateral vestibular schwannomas, non-vestibular schwannomas, meningiomas, ependymomas, and specific eye abnormalities that has material basis in heterozygous mutation in the NF2 gene on chromosome 22q12.2. Eye abnormalities include juvenile subcapsular or cortical cataract, epiretinal membrane in a person less than 40 years old, and retinal hamartoma. This disease has been revised by international consensus. It was previously referred to as neurofibromatosis 2.
Identifier: DOID:0111252
Synonyms: ACN; acoustic neurofibromatosis; BANF; Bilateral Acoustic Neurinoma; bilateral acoustic neurinomas; bilateral acoustic neurofibromatoses
Parent terms: is a acoustic neuroma; is a schwannomatosis
